# medium-chain fatty acid biosynthetic process

Organism: Bos taurus
Source: Gene Ontology annotations
Aspect: biological process
Evidence codes: IBA biological aspect of ancestor; IEA electronic annotation

The chemical reactions and pathways resulting in the formation of a medium-chain fatty acid. A medium-chain fatty acid has an aliphatic tail containing 6 to 12 carbons.

Genes annotated directly (5):
- OLAH (oleoyl-ACP hydrolase): involved in, IEA
- OXSM (3-oxoacyl-ACP synthase, mitochondrial): involved in, IEA
- ABHD1 (abhydrolase domain containing 1): involved in, IBA
- ABHD2 (abhydrolase domain containing 2, acylglycerol lipase): involved in, IBA
- ABHD3 (abhydrolase domain containing 3, phospholipase): involved in, IBA

Identifier: GO:0051792
Synonyms: medium chain fatty acid biosynthesis; medium chain fatty acid biosynthetic process; medium-chain fatty acid anabolism; medium-chain fatty acid biosynthesis; medium-chain fatty acid formation; medium-chain fatty acid synthesis
Parent terms: is a fatty acid biosynthetic process; is a medium-chain fatty acid metabolic process
